Gene list: PMC6547541-13059 2019 1713 MOESM2 ESM.xlsx-Betw UP-Unnamed 37
Species: Homo sapiens
Database: Enrichr library Rummagene signatures
Study: PMC6547541
Set type: gene sets mined from supplementary tables of open-access papers
Resource: https://rummagene.com/

Labelled up (27):
VWC2L TSPYL2 PHGDH RHOD TCF7 HGF NDUFB11 SLIT3 RORB PPP1CA RPS6KA5 C8orf44-SGK3 NCK2 RPS21 ZFP36L2 SNAI2 YBX1 TEAD3 PSMD4 TNFSF13 SGK3 ZNF385A ZCCHC12 PSME1 ZCCHC18
TAF9 RPL31
